# EMC complex

Organism: Mus musculus
Source: Gene Ontology annotations
Aspect: cellular component
Evidence codes: IBA biological aspect of ancestor; IEA electronic annotation; ISO sequence orthology; ISS sequence or structural similarity

A transmembrane protein complex located in the endoplasmic reticulum (ER) involved in the insertion of newly synthesized proteins in the membrane of the ER. In S. cerevisiae, it has six members: EMC1, EMC2, AIM27, EMC4, KRE27, and EMC6.

Genes annotated directly (3):
- Fabp1 (fatty acid binding protein 1, liver): part of, ISS PMID:17449472
- Emc10 (ER membrane protein complex subunit 10): part of, ISS; IBA; ISO
- Mmgt2 (membrane magnesium transporter 2): part of, IBA

Genes annotated directly: part of, IEA; ISS; IBA; ISO (4):
Emc1, Emc6, Emc8, Emc9

Genes annotated directly: part of, ISS; IBA; IEA; ISO (5):
- Emc3 (ER membrane protein complex subunit 3)
- Mmgt1 (membrane magnesium transporter 1)
- Emc7 (ER membrane protein complex subunit 7)
- Emc2 (ER membrane protein complex subunit 2)
- Emc4 (ER membrane protein complex subunit 4)

Identifier: GO:0072546
Parent terms: is a membrane protein complex; is a endoplasmic reticulum protein-containing complex; part of endoplasmic reticulum membrane
